regulation of pseudopodium assembly
Macaca mulatta, Gene Ontology annotations

Any process that modulates the frequency, rate or extent of the assembly of pseudopodia.

Identifier: GO:0031272
Parent terms: is a regulation of plasma membrane bounded cell projection assembly
Regulates: regulates pseudopodium assembly
Child terms with annotated genes: positive regulation of pseudopodium assembly (7)
Aspect: biological process
Evidence codes: IEA electronic annotation

Genes annotated directly (1):
- A0A1D5RJ78: involved in, IEA

Further genes annotated to more specific terms (7):
C7H15orf62 CCL21 CDC42 CDC42EP1 CDC42EP3 CDC42EP4 F2RL1
